HS3ST2
Homo sapiens, Enrichr library BioPlex 2017

Set type: proteins that physically interact with the named protein or belong to its complex
Resource: http://bioplex.hms.harvard.edu/

Genes (11):
MANEAL, NRM, TMEM132A, SCARA5, GINM1, TMEM214, UBR2, ATL3, HSPA5, PIGA, TUBB3
